Organism: Rattus norvegicus
Source: Rat Genome Database disease ontology annotations
Evidence codes: ISO sequence orthology

Genes annotated directly (1):
- Rps6kc1 (ribosomal protein S6 kinase C1): ISO from ClinVar; ISO from OMIM

Disease: neurodevelopmental disorder with spasticity, thin corpus callosum, and decreased brain white matter
An autosomal recessive intellectual developmental disorder characterized by mild to moderate global developmental delay, mildly to moderately impaired intellectual development, and progressive spasticity of the lower limbs with hyperreflexia that has material basis in homozygous or compound heterozygous mutations in the RPS6KC1 gene on chromosome 1q32.
Identifier: DOID:0070697
Synonyms: NEDSCW
Parent terms: is a autosomal recessive intellectual developmental disorder
